GO term: oxoglutarate dehydrogenase (succinyl-transferring) activity
Species: Drosophila melanogaster
Database: Gene Ontology annotations
Description: Catalysis of the reaction: N(6)-[(R)-lipoyl]-L-lysyl-[dihydrolipoyllysine-residue succinyltransferase] + 2-oxoglutarate + H+ = N(6)-[(R)-S(8)-succinyldihydrolipoyl]-L-lysyl-[dihydrolipoyllysine-residue succinyltransferase] + CO2.
Identifier: GO:0004591
Synonyms: oxoglutarate dehydrogenase (lipoamide) activity
Parent terms: is a oxidoreductase activity, acting on the aldehyde or oxo group of donors, disulfide as acceptor
Aspect: molecular function
Evidence codes: IBA biological aspect of ancestor; IEA electronic annotation; IMP mutant phenotype; ISS sequence or structural similarity; NAS non-traceable author statement

Genes annotated directly (2):
- CG33791 (uncharacterized protein): enables, IEA; ISS; IBA
- Ogdh (Oxoglutarate dehydrogenase): enables, IMP PMID:28017472; IEA; ISS; IBA

Complexes and other annotated entities (3):
- Mitochondrial 2-oxoglutarate dehydrogenase complex, ODGH variant: enables, NAS PMID:37272588
- Mitochondrial 2-oxoglutarate dehydrogenase complex,CG1544 variant: enables, NAS PMID:37272588
- Mitochondrial 2-oxoglutarate dehydrogenase complex, CG33791 variant: enables, NAS PMID:37272588
